# Autosomal recessive spondylocostal dysostosis

Organism: Homo sapiens
Source: Orphanet rare diseases and associated genes

A rare genetic axial skeletal dysostosis characterized by multiple segmentation defects of the vertebrae in combination with abnormalities of the ribs (malalignment, intercostal fusion and possible reduction in rib number), leading to short trunk in proportion to height, short neck and non-progressive scoliosis that is typically mild.

Associated genes (6):
- DLL3 (delta like canonical Notch ligand 3): disease-causing germline mutation(s), PMID:20301771
- HES7 (hes family bHLH transcription factor 7): disease-causing germline mutation(s), PMID:20301771
- LFNG (LFNG O-fucosylpeptide 3-beta-N-acetylglucosaminyltransferase): disease-causing germline mutation(s), PMID:20301771
- MESP2 (mesoderm posterior bHLH transcription factor 2): disease-causing germline mutation(s), PMID:20301771
- RIPPLY2 (ripply transcriptional repressor 2): disease-causing germline mutation(s), PMID:25343988
- TBX6 (T-box transcription factor 6): disease-causing germline mutation(s), PMID:27861764

Identifier: ORPHA:2311
Parent terms: is a Congenital disorder of glycosylation-related bone disorder; is a Dysostosis with predominant vertebral and costal involvement; is a Disorder of fucoglycosan synthesis
